Organism: Homo sapiens
Source: miEAA, NPInter mature

microRNAs (31):
- hsa-miR-181a-3p
- hsa-miR-664a-3p
- hsa-miR-181c-3p
- hsa-miR-1297
- hsa-miR-3149
- hsa-miR-181d-5p
- hsa-miR-144-3p
- hsa-miR-3119
- hsa-miR-135a-5p
- hsa-miR-26b-3p
- hsa-miR-101-3p
- hsa-miR-181b-5p
- hsa-miR-4262
- hsa-miR-200c-3p
- hsa-miR-582-3p
- hsa-miR-222-3p
- hsa-miR-135b-3p
- hsa-miR-26a-2-3p
- hsa-miR-499a-3p
- hsa-miR-655-3p
- hsa-miR-15a-3p
- hsa-miR-1224-3p
- hsa-miR-548o-3p
- hsa-miR-200b-3p
- hsa-miR-498-5p
- hsa-miR-302c-3p
- hsa-miR-545-3p
- hsa-miR-429
- hsa-miR-548d-3p
- hsa-miR-139-3p
- hsa-miR-4302

microRNA set: NUDT19
